microRNA set: GO0042149 cellular response to glucose starvation
Species: Mus musculus
Database: miEAA, miRWalk GO mature

microRNAs (4):
mmu-miR-181b-5p, mmu-miR-340-5p, mmu-miR-30e-5p, mmu-miR-155-5p
